Organism: Homo sapiens
Source: ChEA3 tissue library, pancreas
Content: genes co-expressed with the factor in samples of this tissue

Co-expressed genes (300):
GADL1, SLC14A2, CAPS2, PATE4, RP11-402K9.1, DNAH11, TTC34, ERVW-1, HLA-L, CYB5R5, AC008072.1, CECR7, CCDC125, NTRK3, SUCLG2P4, APOL4, OR11A1, CDH8, DNM1P34, ZAN, CFAP92, RP11-726G1.1, SPATA31E2P, KIAA2012, RP5-1000K24.2,
DLGAP2, USP17L2, NOBOX, AKR1B15, CHP2, KLRD1, ANKRD20A19P, AL023806.1, SHC4, TBC1D29P, FGF13, ABCD1P2, GALR1, SLCO1A2, ACSM5P1, ZNF200, ADH4, AC008132.13, STK33, IGFL4, NEGR1, RP11-12A20.6, RP11-10O17.1, TPH2, C4BPB,
CYB5R4, CT476828.20, KCNB1, RP11-104C4.2, EPS15P1, MYORG, ALG11, ROCK1P1, KYNU, DNM1P51, RP11-169L17.3, SLC2A5, LRRTM4, POU2AF1, AC009299.4, RP11-395L14.13, MED9, USP17L23, RP5-1063M23.3, RGR, GOLGA8R, ZNF670-ZNF695, C12orf60, GRIN2B, CT476828.21,
CT476828.5, ACSM2A, OR7E94P, RP11-432M8.5, LRTM2, LMAN1L, WDR89, BX004987.1, SFTPB, INO80C, ZNF562, SLC22A25, AZGP1P1, PATE2, KIR3DX1, TOGARAM2, TTC7B, FAM90A2P, LECT2, CICP11, PCDHA4, WTIP, LILRB5, REXO1L1P, ANKLE1,
DUX4L26, SLC7A15P, HTRA4, KCNV1, TPCN2, MCF2L2, FYB2, OTOG, ZNF646P1, CPN2, USP6, ZNF470, CHAT, SPATA31A3, TEX9, HNRNPA1P54, USP17L15, CTCFL, PLA2G2F, DMRTC2, DYNAP, CCDC144NL, SPATA31E1, MGAT4C, RP11-9J18.1,
RP11-822E23.6, ZC3H11D, RILPL2, CYP4A11, SMAD2, NPAP1P4, DNAAF4, SLC27A5, RP11-74M13.4, LINC02898, SHANK1, TCP10L3, KLK3, ZNF519, ABCA9, KATNAL2, SPATA31D5P, USP17L7, ANTXRL, OLA1P3, SLC22A20P, SPATA31B1P, CMSS1, MYCLP2, HELB,
C1QTNF9, MYH13, MRPS5, RDH16, SHISA9, UTS2B, ZKSCAN3, PRDM7, MOXD2P, ACOT11, ZIC4, KRT71, LINC00680, RP11-124L9.2, OR9G3P, REXO1L6P, USP17L9P, DUX4L34, FP325317.1, B4GALNT2, PCSK5, RP11-69H7.2, MTRFR, COL20A1, MYO5BP3,
SPATA31D2P, MTCO1P1, RP11-307A17.2, AC105342.1, CFAP69, PPP1R26P2, KLHL33, SIRPB1, CSPG4P12, FPGT-TNNI3K, PABPC1P8, RP11-775L16.1, TBC1D3P5, CACNB4, SMG1P7, DUX4L17, ABCA6, DNAJB8, MTO1, ABCC11, TTC24, RP11-452D2.2, ACBD7, GSTM2, CASP10,
SULT1C5P, LPA, CH507-254M2.6, MYO15A, BCRP3, CLN5, RP11-455G16.1, KCNT1, SLC6A10P, NOS2P3, RP11-114H7.2, BCRP2, GOLGA2P11, SPATA31A7, RP11-554D14.1, CKBP1, HERC2P4, AQP7, KNCN, GLIPR1L2, RIMBP3, FAM169BP, CICP13, CCDC27, SRRM4,
AC005034.2, FOXD4L5, CYP2E1, MYO18B, POLR1HASP, ZNF445, ST8SIA5, MPP4, CICP8, DUX4, RP11-548K12.5, SLC22A2, FAM182B, GOLGA8F, LPO, RP11-232A1.2, CLUHP11, TUBB8, POTEC, MTND2P20, ARHGAP28, CLEC18A, PPIP5K2, ANHX, AGBL1,
KHDC1, RP11-536C10.21, CNGB1, GTF2IP13, RP13-580B18.2, RP11-24M17.5, KCNN2, ARL10, ADGRF5P1, GOLGA6L22, RP11-766F14.2, ADAM6, RPL3L, C2CD3, AMDHD1, CYP2G2P, KCNA1, C12orf76, MUC7, SIGLEC8, RP3-359N14.1, WDPCP, PCARE, SPATA31D1, OR14C36,
ZNF788P, SERPINA13P, FTO, EFCAB12, KLK2, C16orf78, ACTL7B, DUX4L16, GOSR1, SLC22A12, MS4A4E, GOLGA8DP, FAM90A12, TPD52L1, TCAF2, MS4A6A, SLC24A4, KCNE1, SPPL2C, SLC29A4P2, LTO1, ROPN1, RP11-813B8.1, DUX4L45, RP11-794P6.2

Transcription factor: KLF8 (KLF transcription factor 8)
